nuclear replication fork
Nakaseomyces glabratus CBS 138, Gene Ontology annotations

The Y-shaped region of a nuclear replicating DNA molecule, resulting from the separation of the DNA strands and in which the synthesis of new strands takes place. Also includes associated protein complexes.

Identifier: GO:0043596
Parent terms: is a replication fork; part of nuclear chromosome
Child terms with annotated genes: nuclear replisome (2)
Aspect: cellular component
Evidence codes: IEA electronic annotation

Genes annotated directly: located in, IEA (4):
CAGL0I02222g, CAGL0L03410g, CAGL0J06512g, CAGL0D01716g

Further genes annotated to more specific terms (2):
CAGL0L07348g CAGL0B03707g
